Gene set: PMC10313373-jci-133-164637-s072.pdf-17-JUNB 1 JUNB
Species: Homo sapiens
Database: Enrichr library Rummagene transcription factors
Study: PMC10313373
Set type: gene sets mined from supplementary tables of open-access papers
Resource: https://rummagene.com/

Genes (98):
ACTR2, AKAP13, ANKRD11, APRT, ARHGAP10, ASCC3, ATAD2, ATP1A1, ATP6V1D, AZIN1, BARD1, BTBD10, C1GALT1, CD276, CD81, CENPK, CEP55, CLDND1, CLIC4, CLIP1, CMPK1, CTSL, CTSV, DDOST, DLGAP4,
DNAJC10, DUSP14, EML4, FAT1, GDF15, GLO1, GPCPD1, GULP1, H3-3A, H3-5, HACD3, ID1, IFRD1, IGF2R, ITM2C, JADE1, JPT2, KCTD12, KHDRBS3, LRPAP1, MACROH2A1, MCL1, MCUR1, MED13L, MESD,
MIMS2, MLF2, MRPL41, MRPS34, MSMO1, MVD, NCS1, NDUFB1, NTAN1, NXN, OSTM1, PAWR, PERP, PHLDA3, PLGRKT, PPME1, PPP1R12A, PTBP3, RAB11FIP1, RBM3, RHOQ, RPN2, RSPRY1, SAR1A, SBDS,
SEC14L1, SEPTIN10, SMG6, SPCS3, SS18, SWAP70, TAX1BP3, TCEAL7, TEAD1, TIGAR, TMEM98, TOMM7, TOPBP1, TPD52L2, TRIM44, TTYH1, TXNDC12, UBE2Q2, UFM1, WDR41, YES1, YIPF5, ZFHX3
